TFEB (transcription factor EB)
Homo sapiens, ChEA3 tissue library, pancreas

Content: genes co-expressed with the factor in samples of this tissue

Co-expressed genes (300):
FBXW4, CORO7, PLEKHM2, PHF1, UBXN6, R3HDM4, TLE5, TESK1, ZDHHC1, ARID5A, IL17RC, EFCC1, RALGDS, ARHGEF10L, ZBTB7B, YPEL3, ABHD17A, CST3, ZNF513, DGKZ, CFAP410, FBXW5, SPSB3, NPDC1, NFIC,
SLC39A13, NAA60, ALOX5, ZER1, ABTB1, BCL3, SAFB2, EXOC3L2, ZNF213, MAU2, PPP2R5B, RAB11B, MOB2, USP20, PIM3, GLIS2, SHFL, CCDC9, RNPEPL1, ARSA, MLXIP, MVP, MEF2D, HDAC5, DTX1,
CAMTA2, GNAI2, FHIP2B, GNA11, HIC1, FES, TECPR1, FRS3, FAM3A, RNF126, TP53I13, SCARF1, AKAP8L, THRA, IRF2BP1, TANGO2, MCOLN1, PPP1R12C, FZR1, ARRDC2, HPS1, TRADD, NSMF, GRAMD1A, DPP7,
TMEM175, ZFYVE28, URGCP, WDR13, AGAP3, ZGPAT, HSF4, CRTC2, PIP5K1C, RAB40C, DMWD, PSD4, TNS2, SUN2, RAMP3, HLA-E, NR1H2, AXIN1, FBXO31, PARP6, AHDC1, SNED1, PER1, ZBTB47, ASB6,
ZFTRAF1, ENG, FBRS, FKBP8, MIR1199, CRIP2, KCTD13, RASIP1, ACAP3, EXOC3L1, MAN2C1, BICDL1, ZBTB17, YJU2B, TOM1, RAB4B, FHIP1B, DUSP8, RFX1, MAST3, TIE1, MIB2, AKAP17A, KANK3, FBXL8,
BCAR1, GGT5, TMEM259, TBX2, RASSF7, SGSM3, ZNF358, DEDD2, CIC, ARL8A, TNFSF12, GSDMD, PODN, NUMBL, PLEKHH3, RARA, ORAI2, GRK2, CCND3, CYB5R3, CHKB, ADAMTSL2, ZNF205, CAPN10, CTBP1,
SGSM2, MXD4, LMF1, RP11-514P8.6, B3GALT4, ELMO3, TAPBPL, REXO1, CAMKK1, MARK2, SPATA2L, RABEP2, E4F1, ZBTB7A, ZNF276, POU6F1, FASTK, CACFD1, SURF6, SHARPIN, PLEKHM1, ARHGEF1, ULK3, STK11, COQ8B,
SH3GLB2, ELN, STAT5A, PCIF1, DUS1L, BRF1, CLEC14A, DGKQ, CXXC1, PGAP3, VPS28, CD82, COG7, TSNARE1, MAP3K11, DMPK, KAT8, XAB2, VPS9D1, USF2, ZNF862, SPON2, PPP1R37, ANKRD13D, MGRN1,
FLT4, NOS3, TBC1D10A, POLM, ADCY4, UBA7, UBALD1, TSPOAP1, LRP5L, NLRP1, RAB11FIP3, MNT, RHOT2, HGS, CSNK1G2, RASA4B, SPPL2B, FGD2, NBL1, SOD3, PDLIM4, MAFK, SLX1A, HDAC11, TUBGCP6,
SCRN2, GNPTG, ZNF775, PKD1, SH3TC1, SPHK1, TMEM222, TYK2, ITGAX, MGLL, TRPM4, TAMALIN, APOBR, TMEM204, HIP1R, ANKS3, TSC2, FCSK, NOP53, PHYHIP, ZNF316, LLGL2, ACE, VWF, GHDC,
TNFRSF14, CBX7, C1QTNF5, NPEPL1, PLA2G6, TNIP2, SH2B1, RELB, ABCA2, TBC1D17, WDR81, PKD1P6, SSBP4, PLPPR2, MAPK8IP3, CTDSP1, SDR39U1, IRF9, CCDC88B, SLC49A3, MIGA2, IFFO1, PNPLA2, TRAPPC14, CDK9,
LRCH4, TBC1D10B, EGLN2, PRELP, OSBPL5, AJM1, SIRT7, DNAJB2, RING1, NLRC5, PCSK7, PFKL, RGS11, LRRC32, GGA1, OGFR, CEP170B, FAAH, SHROOM1, MAP3K3, TMUB1, TNK2, IRF5, CNKSR1, TCIRG1
